TPM1-AS
Homo sapiens, Enrichr library lncHUB lncRNA Co-Expression

Set type: genes whose expression correlates most with the named gene across public RNA-seq samples
Resource: https://amp.pharm.mssm.edu/lnchub/

Genes (100):
- ADAM20 (ADAM metallopeptidase domain 20)
- AFG2A (AAA ATPase AFG2A)
- ALMS1 (ALMS1 centrosome and basal body associated protein)
- ANKRD30A (ankyrin repeat domain 30A)
- ANKRD36 (ankyrin repeat domain 36)
- ANKRD36B (ankyrin repeat domain 36B)
- ARHGEF38 (Rho guanine nucleotide exchange factor 38)
- ASH1L (ASH1 like histone lysine methyltransferase)
- ATXN1 (ataxin 1)
- BIRC6 (baculoviral IAP repeat containing 6)
- BLTP1 (bridge-like lipid transfer protein family member 1)
- C20orf144 (chromosome 20 open reading frame 144)
- CCDC7 (coiled-coil domain containing 7)
- CDR1 (cerebellar degeneration related 1)
- CHD2 (chromodomain helicase DNA binding protein 2)
- CLMN (calmin)
- DCDC1 (doublecortin domain containing 1)
- DENND1B (DENN domain containing 1B)
- DIP2C-AS1 (DIP2C antisense RNA 1)
- DNAH14 (dynein axonemal heavy chain 14)
- DUX4 (double homeobox 4)
- ELK4 (ETS transcription factor ELK4)
- ELOA3BP (elongin A3 family member B, pseudogene)
- ELOA3DP (elongin A3 family member D, pseudogene)
- ELOA3P (elongin A3, pseudogene)
- GARIN6 (golgi associated RAB2 interactor family member 6)
- GDAP2 (ganglioside induced differentiation associated protein 2)
- GPR52 (G protein-coupled receptor 52)
- GREB1L (GREB1 like retinoic acid receptor coactivator)
- HMBOX1 (homeobox containing 1)
- INO80D (INO80 complex subunit D)
- KIAA0825 (KIAA0825)
- KIAA1328 (KIAA1328)
- KMT2C (lysine methyltransferase 2C)
- LPP (LIM domain containing preferred translocation partner in lipoma)
- MBD5 (methyl-CpG binding domain protein 5)
- MYSM1 (Myb like, SWIRM and MPN domains 1)
- NBPF10 (NBPF member 10)
- NBPF14 (NBPF member 14)
- NBPF19 (NBPF member 19)
- NEBL (nebulette)
- NEK10 (NIMA related kinase 10)
- NOTCH2NLA (notch 2 N-terminal like A)
- OCLM
- OR11H1 (olfactory receptor family 11 subfamily H member 1)
- OR11H12 (olfactory receptor family 11 subfamily H member 12)
- OR13G1 (olfactory receptor family 13 subfamily G member 1)
- OR14A2 (olfactory receptor family 14 subfamily A member 2)
- OR1L4 (olfactory receptor family 1 subfamily L member 4)
- OR1L6 (olfactory receptor family 1 subfamily L member 6)
- OR2A2 (olfactory receptor family 2 subfamily A member 2)
- OR4K15 (olfactory receptor family 4 subfamily K member 15)
- OR51I2 (olfactory receptor family 51 subfamily I member 2)
- OR52B6 (olfactory receptor family 52 subfamily B member 6)
- PATJ (PATJ crumbs cell polarity complex component)
- PBOV1 (prostate and breast cancer overexpressed 1)
- PHC3 (polyhomeotic homolog 3)
- POTEC (POTE ankyrin domain family member C)
- POTED (POTE ankyrin domain family member D)
- POU5F2 (POU domain class 5, transcription factor 2)
- PRSS48 (serine protease 48)
- RC3H1 (ring finger and CCCH-type domains 1)
- RGPD5 (RANBP2 like and GRIP domain containing 5)
- RGPD6 (RANBP2 like and GRIP domain containing 6)
- RGPD8 (RANBP2 like and GRIP domain containing 8)
- SHPRH (SNF2 histone linker PHD RING helicase)
- SPATA12 (spermatogenesis associated 12)
- SPATA31G1 (SPATA31 subfamily G member 1)
- SPDYE21 (speedy/RINGO cell cycle regulator family member E21)
- SPIN2A (spindlin family member 2A)
- STH (saitohin)
- TAS2R13 (taste 2 receptor member 13)
- TAS2R3 (taste 2 receptor member 3)
- TAS2R30 (taste 2 receptor member 30)
- TAS2R31 (taste 2 receptor member 31)
- TAS2R4 (taste 2 receptor member 4)
- TAS2R50 (taste 2 receptor member 50)
- TNRC6B (trinucleotide repeat containing adaptor 6B)
- TTC6 (tetratricopeptide repeat domain 6)
- UBN2 (ubinuclein 2)
- ULK4 (unc-51 like kinase 4)
- USF3 (upstream transcription factor family member 3)
- USP17L2 (ubiquitin specific peptidase 17 like family member 2)
- USP17L7 (ubiquitin specific peptidase 17 like family member 7)
- VPS13B (vacuolar protein sorting 13 homolog B)
- ZBED6 (zinc finger BED-type containing 6)
- ZBTB20 (zinc finger and BTB domain containing 20)
- ZBTB37 (zinc finger and BTB domain containing 37)
- ZNF236 (zinc finger protein 236)
- ZNF33A (zinc finger protein 33A)
- ZNF407 (zinc finger protein 407)
- ZNF417 (zinc finger protein 417)
- ZNF460 (zinc finger protein 460)
- ZNF483 (zinc finger protein 483)
- ZNF587B (zinc finger protein 587B)
- ZNF717 (zinc finger protein 717)
- ZNF782 (zinc finger protein 782)
- ZNF814 (zinc finger protein 814)
- ZNF841 (zinc finger protein 841)
- ZNF91 (zinc finger protein 91)
